# vesicoureteral reflux

Organism: Homo sapiens
Source: Rat Genome Database disease ontology annotations
Evidence codes: EXP inferred from experiment; IAGP association of genotype and phenotype; IEP expression pattern; ISS sequence or structural similarity

A ureteral disease characterized by backward flow of urine from the urinary bladder into the ureter.

Genes annotated directly (44):
- ABCB11 (ATP binding cassette subfamily B member 11): IAGP from ClinVar PMID:10579978
- ACADM (acyl-CoA dehydrogenase medium chain): IAGP from ClinVar PMID:11346377
- AGTR1 (angiotensin II receptor type 1): IEP PMID:11819209
- AGTR2 (angiotensin II receptor type 2): IAGP PMID:15470205; IEP PMID:11819209
- ANOS1 (anosmin 1): IAGP from ClinVar PMID:25741868
- AR (androgen receptor): IAGP from ClinVar PMID:20305676
- ARID1B (AT-rich interaction domain 1B): IAGP from ClinVar PMID:22426309
- ASXL3 (ASXL transcriptional regulator 3): IAGP from ClinVar PMID:25741868
- CDKL5 (cyclin dependent kinase like 5): IAGP from ClinVar PMID:25741868
- CHD7 (chromodomain helicase DNA binding protein 7): IAGP from ClinVar; IAGP from ClinVar PMID:16400610
- CITED2 (Cbp/p300 interacting transactivator with ED-rich tail 2): IAGP from ClinVar PMID:25741868
- COL4A1 (collagen type IV alpha 1 chain): IAGP from ClinVar; IAGP from ClinVar PMID:17078022
- CSF1 (colony stimulating factor 1): IEP PMID:12110011
- DDX3X (DEAD-box helicase 3 X-linked): IAGP from ClinVar PMID:27159028
- EYA1 (EYA transcriptional coactivator and phosphatase 1): IAGP from ClinVar PMID:16813606
- FLNA (filamin A): IAGP from ClinVar PMID:25741868
- GABRG2 (gamma-aminobutyric acid type A receptor subunit gamma2): IAGP from ClinVar PMID:25741868
- HAAO (3-hydroxyanthranilate 3,4-dioxygenase): IAGP from ClinVar PMID:25741868
- HAVCR1 (hepatitis A virus cellular receptor 1): IEP PMID:23200959
- HECW2 (HECT, C2 and WW domain containing E3 ubiquitin protein ligase 2): IAGP from ClinVar PMID:23545411
- HOXA11 (homeobox A11): IAGP from ClinVar PMID:35253374
- HUWE1 (HECT, UBA and WWE domain containing E3 ubiquitin protein ligase 1): IAGP from ClinVar PMID:25741868
- IFNG (interferon gamma): IAGP PMID:22906585
- IGF1R (insulin like growth factor 1 receptor): IEP PMID:14760498
- KANSL1 (KAT8 regulatory NSL complex subunit 1): IAGP from ClinVar PMID:25741868
- KAT6B (lysine acetyltransferase 6B): IAGP from ClinVar PMID:25741868
- LAMA1 (laminin subunit alpha 1): IAGP from ClinVar PMID:28492532
- MBTPS2 (membrane bound transcription factor peptidase, site 2): IAGP from ClinVar PMID:25741868
- MED13L (mediator complex subunit 13L): IAGP from ClinVar PMID:25741868
- NOTCH2 (notch receptor 2): IAGP from ClinVar PMID:21378985
- PGM1 (phosphoglucomutase 1): IAGP from ClinVar PMID:19625727
- PIGN (phosphatidylinositol glycan anchor biosynthesis class N): IAGP from ClinVar PMID:25741868
- PIGQ (phosphatidylinositol glycan anchor biosynthesis class Q): IAGP from ClinVar PMID:16199547
- PITX2 (paired like homeodomain 2): IAGP from ClinVar PMID:28492532
- PKHD1 (PKHD1 ciliary IPT domain containing fibrocystin/polyductin): IAGP from ClinVar PMID:25741868
- SALL1 (spalt like transcription factor 1): IAGP from ClinVar PMID:28492532
- SHANK2 (SH3 and multiple ankyrin repeat domains 2): IAGP from ClinVar PMID:25741868
- SIX5 (SIX homeobox 5): IAGP from ClinVar PMID:27657687
- SKI (SKI proto-oncogene): IAGP from ClinVar PMID:28492532
- SMC3 (structural maintenance of chromosomes 3): IAGP from ClinVar PMID:25741868
- SOX17 (SRY-box transcription factor 17): EXP from CTD; IAGP from ClinVar PMID:25741868
- TNXB (tenascin XB): EXP from CTD; IAGP from ClinVar
- UGP2 (UDP-glucose pyrophosphorylase 2): IAGP from ClinVar PMID:25741868
- UPK3A (uroplakin 3A): ISS from MouseDO

Genes annotated directly: IAGP from ClinVar (12):
- KMT2A (lysine methyltransferase 2A)
- PURA (purine rich element binding protein A)
- MSTO1 (misato mitochondrial distribution and morphology regulator 1)
- NOTCH1 (notch receptor 1)
- KMT5B (lysine methyltransferase 5B)
- EFTUD2 (elongation factor Tu GTP binding domain containing 2)
- ERF (ETS2 repressor factor)
- EBF3 (EBF transcription factor 3)
- L1CAM (L1 cell adhesion molecule)
- EP300 (EP300 lysine acetyltransferase)
- CFI (complement factor I)
- DEAF1 (DEAF1 transcription factor)

Shown not to apply (1):
- AGTR2 : no association, IAGP PMID:12187255

Further genes annotated to more specific terms (47):
SLIT2, TMEM67, NRIP1, DSTYK, FREM1, ACTG1, GREB1L, NEK8, ZNG1A, CDON, ZMYM2, LIFR, TBX6, FAT4, RETREG1, TFAP2A, MKS1, RNF135, PKD2, ROBO2, PKD1, SCAF4, PAX2, IGDCC4, CELSR3,
VDR, BMP4, CHRNA3, TRPS1, BMP7, TSHZ3, SLC6A8, GATA3, HSPA1B, SPTBN4, TBX5, TBC1D1, TIMP1, SRGAP1, SETD2, MMP9, TBX18, DNHD1, DCHS1, MAN2B1, TBL1X, GDF6

Identifier: DOID:9620
Synonyms: vesico-ureteral reflux; vesicoureteral reflux 1; VUR; VUR1
Parent terms: is a ureteral disease; is a bladder disease
Child terms with annotated genes: congenital anomalies of the kidney and urinary tract (52); Vesicoureteral Reflux 8 (1); Vesicoureteral Reflux 2 (1); Vesicoureteral Reflux 5 (1); Vesicoureteral Reflux 3 (1)
